GO term: translation activator activity
Species: Drosophila melanogaster
Database: Gene Ontology annotations
Description: Any of a group of soluble proteins functioning in the activation of ribosome-mediated translation of mRNA into a polypeptide.
Identifier: GO:0008494
Parent terms: is a translation regulator activity
Aspect: molecular function
Evidence codes: IBA biological aspect of ancestor; IMP mutant phenotype

Genes annotated directly (1):
- orb2 (orb2): enables, IMP PMID:26638074

Genes annotated directly: enables, IBA (4):
- Paip1 (Poly(A) binding protein interacting protein 1)
- CG5726 (uncharacterized protein)
- bol (boule)
- CG13124 (uncharacterized protein)
